Thinopyrum intermedium: curated Gene Ontology annotations
Source: UniProt-GOA
Evidence codes: IDA direct assay

nucleus (cellular component, GO:0005634)
- MYB2R-1 (R2R3 MYB protein): part of, IDA PMID:23547108
